Coelomocytes, Embryos
Caenorhabditis elegans, singleCellBase

Papers: C. elegansA lineage-resolved molecular atlas of embryogenesis at single-cell resolution
Tissue: Embryos

Markers, PMID 31488706 (3):
- cup-4 (Acetylcholine receptor-like protein cup-4)
- lgc-26 (Acetylcholine receptor-like protein cup-4)
- let-381 (Forkhead box protein F)
